# Muscular Atrophy

Organism: Homo sapiens
Source: Harmonizome dataset CTD Gene-Disease Associations
Set type: disease
Association: gene-disease associations by manual literature curation
Measurement: association by literature curation

Genes (289):
AMPD1, AKT1, CITED2, FBXO32, TTPA, GH1, CTNNB1, IGF1, KCNH2, GSK3B, WWTR1, TRIM63, IL1B, TNF, CASP3, IL6, CAT, ICAM1, CXCL8, VEGFA, BAX, NR3C1, TGFB1, FAS, ABCC3,
BCL2, CYP3A4, CCL2, GSR, HSD11B1, IL1A, BTG2, ABCG2, VCAM1, NFE2L1, CDKN1A, ATF3, UCP1, EDN1, CYP1A1, CFLAR, RELA, IL4, IFNG, TNFSF10, ABCC2, GFAP, HIF1A, BCL2L1, JUN,
PER1, IL10, IL2, SOD2, GPX1, POMC, ABCB1, DDIT3, ACACA, AK3, CD4, TAT, EGFR, EDNRB, HMOX1, CASP8, GADD45A, DUSP1, STAR, ACO2, SGK1, NOS2, FASN, IGFBP2, CAV1,
GSN, DDIT4, CCNA2, PRL, MAPK1, EGR1, CCND1, GSTP1, FKBP5, SLC1A4, HSPD1, CYP2E1, CREBBP, TNFRSF1A, PTGS2, AGT, SLC2A1, MMP9, MYOD1, NOS3, CD36, HSD11B2, IL5, PLAT, G6PD,
CASP9, UBC, CLU, NFKBIA, FOS, HRAS, CRH, CEBPB, ANGPTL4, MAPK3, ODC1, F3, DCN, NR3C2, MYC, PLD1, PIM1, LEPR, MGMT, SERPINE1, TF, CD44, IGF1R, UCP2, SLCO2A1,
HNF4A, BHLHE40, FOXO1, CSF2, TP53, ABCC4, F2, ZFP36, TSC22D1, PPARA, IGFBP3, HTR3A, ALB, FDFT1, SFTPB, MMP2, BMAL1, GADD45G, TNNI3, NR2F2, SIVA1, BIRC5, CALR, MAPK8, GAPDH,
SPTAN1, IL18, CEACAM1, TLR4, TIMP3, EGR3, CYP1B1, SDC2, CDKN1B, EPO, THBS1, FASLG, ADRB1, POU5F1, SCG2, MCL1, SLC27A2, SCD, GADD45B, CCNB1, BCL2L11, COL1A1, ALDH1A1, ASNS, CYP3A5,
IRS1, RRM2, MYOG, CDK4, TH, GSTM1, PARP1, SLC2A4, ASS1, FAM107A, FADS1, LHB, EIF4EBP1, PCNA, GCLC, CCNE1, COX6A1, PLCG1, MMP13, PCK1, CDC25A, CXCR4, TRPV2, CCND2, IGFBP1,
NR1I3, HMGCS1, HMGCR, GCLM, ATM, CDK2, RNASEH2A, SCARB1, JAK1, ABCB11, GBP1, MMD, ACE, FABP4, MMP3, CCS, PRIM2, TPI1, CYP7A1, CYP26A1, BDNF, GCK, KLF9, PTPRK, H6PD,
PPIB, ENC1, CYP2C9, POU2F1, GSK3A, INS, ABCC1, NQO1, CDK1, ELOVL6, KLF4, SERINC3, TREX1, IFT81, MGP, SRGN, AR, NR1H3, NOX4, NBN, UBE2C, RAD51C, ACHE, HPGD, UGT2B17,
ABCA1, MTOR, FAH, CXCL1, ACADM, LEP, MAP1LC3B, PDLIM7, INSR, PRKCA, CYB5A, TIMP1, TPD52L1, RAB31, CSRP3, CLCN4, TAGLN, PDIA3, TUBA4A, CTSL, HPS1, SOD3, BMP4, MAP1B, ACKR3,
LAMB3, CHRNB2, FOXO3, MMP1, MYF5, EGR2, CYP11A1, G6PC1, BAD, ITGB5, APOE, MCAM, GJA1, PIK3R1

Link: http://ctdbase.org/detail.go?type=disease&acc=MESH:D009133
